# TAL1 erythroblast mm9

Organism: Mus musculus
Source: Enrichr library ENCODE TF ChIP-seq 2015
Set type: target genes near binding peaks of a transcription factor in ChIP experiments
Resource: http://genome.ucsc.edu/ENCODE/downloads.html

Genes (884):
0610039K10Rik 1110036E04Rik 1300002E11Rik 1600020E01Rik 1700001K23Rik 1700008J07Rik 1700084E18Rik 1700086O06Rik 1810009A15Rik 1810053B23Rik 1810062O18Rik 2410004B18Rik 3110045C21Rik 4632427E13Rik 4833417C18Rik 4930444M15Rik 4930465K10Rik 4933431E20Rik 4933440J02Rik 5730408K05Rik 5730460C07Rik 6030468B19Rik A3galt2 A930018P22Rik AA986860
Aacs Abca3 Abcb4 Abcb6 Abcb9 Abcc5 Abcg4 Abhd15 Abhd16a Abhd16b Abhd2 Ache Ackr1 Acp1 Acp5 Acss1 Actrt3 Acyp1 Adat3 Adcy6 Adissp Agfg2 Ahctf1 AI462493 AI467606
Ak8 Akap7 Alas2 Aldh4a1 Alpk3 Alyreffm4 Alyreffm5 Alyreffm6 Alyreffm7 Alyreffm8 Amfr Ankfy1 Anp32b Ap1m2 Ap2a1 Ap5s1 Apeh Apol8 Aqp3 Aqp8 Arel1 Arf5 Arhgdig Arhgef12 Arhgef15
Arhgef25 Arhgef40 Ark2n Arl6ip1 Arl9 Armc9 Art4 Artn Asap1 Asb1 Asb17os Asb6 Asic4 Ate1 Atg4b Atg4d Atmin Atp2b4 Atp5f1c Atp6v0a1 Atp6v1e1 AW011738 B230206H07Rik B3gnt3 B930059L03Rik
B9d2 Bach1 Bag2 Baz1a Baz2a BC002163 BC021614 BC021767 Bcas1os2 Bcas3 Bloc1s5 Blvrb Bola3 Bpifb2 Braf Brd7 Bsdc1 Bsg Btg2 Btnl10 Btnl2 C8g C920006O11Rik Cabin1 Cabp2
Hpca Camkv Camsap2 Camsap3 Canx Casp2 Cat Catsper2 Cbfa2t3 Ccdc107 Ccdc171 Ccdc24 Ccdc63 Ccdc90b Ccdc92b Ccl21b Ccna2 Ccne1 Ccr1 Ccrl2 Cd248 Cd46 Cdan1 Cdc42ep2 Cdc42ep4
Cdk14 Cdk20 Cdk5rap3 Cdr2 Cdt1 Cenph Cep350 Cep57 Cep70 Cercam Cers2 Ces2g Cfap119 Cfap126 Chd9 Chit1 Chp1 Chrac1 Cited4 Ckap2l Clcn6 Cldn13 Cldn15 Cldn34c1 Cln8
Cmas Cmtr1 Cnnm2 Cog1 Comt Comtd1 Cpox Cpvl Cracr2a Crat Creg1 Crip2 Crlf3 Cs Csk Ctbp1 Ctcfl Ctsb Ctse Cwc22 Cxxc1 Cyb5r3 Cyp4b1-ps2 D030028A08Rik D030056L22Rik
Daam1 Daglb Dcaf11 Dcaf8 Ddit3 Ddost Ddx23 Ddx31 Dedd2 Degs1 Dele1 Dennd2c Depdc1b Dhdh Dnaaf10 Dnaja3 Dnaja4 Dnajb2 Dnajb3 Dnajc19 Dnm2 Dnttip1 Dohh Donson Drc10
Drc7 Dstn Dtymk E130215H24Rik E230016M11Rik E2f1 E330033B04Rik E4f1 Eaf1 Efhd2 Ehbp1l1 Eif2ak1 Eif3b Eif3i Eif4g1 Eif5b Elf1 Emc10 Emc9 Emilin2 Eml3 Ep400 Epb41 Epb42 Epn1
Epor Erich4 Erln Ermap Ermp1 Ero1a Etohd2 Evi5 Exd1 F2 Fadd Fads3 Fahd1 Fam169a Fam234b Fam53a Fam76a Fam76b Fam78a Fam89b Fbxo3 Fbxw4 Fbxw5 Fbxw7 Fcf1
Fech Fen1 Fermt3 Fgd4 Fhdc1 Flt3l Fn3k Frrs1 Fuca2 Fxn G3bp1 Gadd45a Gadd45g Galnt1 Garem2 Garin5a Gclm Gde1 Gfap Gga1 Gid8 Gins4 Gja6 Glo1 Glrx5
Gm10390 Gm10636 Gm10658 Gm10785 Gm10804 Gm13272 Gm13275 Gm13276 Gm13277 Gm13289 Gm14023 Gm14164 Gm14325 Gm16336 Gm16938 Gm16982 Gm19461 Gm20257 Gm20337 Gm2061 Gm2518 Gm5547 Gm7244 Gm8363 Gm8580
Gnasas1 Gp9 Gpr146 Gps2 Gpx1 Grap2 Grk5 Grk6 Grsf1 Grtp1 Gse1 Gsk3a Gstm5 Gstm6 Gtf2b Gtf3c4 Gtpbp2 Gucd1 Gypa Gypc H1f1 H2-Q1 H2ac18 H3c1 H3c15
H4c14 H4c3 H4c4 Hace1 Hagh Havcr2 Hbb-b1 Hbb-b2 Hbb-bs Ppox Hebp1 Hectd1 Hectd3 Hemgn Herc1 Hk1os Hmbs Hmgb2 Hnrnph1 Hook2 Hsd17b7 Hyal2 Iba57 Ibtk Icam4
Ier5 Ifi30 Ifna14 Ifngr2 Ifnz Ifrd2 Igtp Il11ra3 Il1rap Il20 Ilrun Inafm1 Ing5 Inhca Insig1 Ints1 Ints6l Irak2 Irgm2 Isca1 Isca2 Isg15 Isg20 Isoc2a Itga2b
Itga4 Itgb2 Izumo2 Jak2 Jaml Josd1 Josd2 Kcnn4 Kctd14 Kctd7 Kdg4 Kdm6a Kel Kif23 Kin Kiss1r Klf1 Klf10 Klf11 Klhl21 Klhl24 Klhl7 Krt2 Krtap10-10 Krtap10-20
Krtap10-24 Krtap10-31 Krtap4-23 Krtap4-26 Krtap5-20 Krtap5-4 Krtap9-22 Laptm4a Lbr Lgals4 Lig1 Liph Lmbr1 Lmo2 Lpar2 Lrpap1 Lrrc39 Lrrc8a Lrrc8b Lsm7 Luzp1 Lyl1 Lyn Macir Macroh2a3
Map1lc3b Map2k2 Map2k4 Mapkapk5 Marchf6 Matk Mc1r Mcph1 Mcub Mdc1 Med15 Med17 Mepce Metap2 Mettl6 Mfsd2b Mgat4b Micall2 Cblif Mims2 Mir101b Mir106b Mir1894 Mir25 Mir3103
Mir3107 Mir486 Mir5114 Mir5122 Mir5123 Mir5136 Mir93 Mkln1 Mkln1os Mob2 Mospd1 Mpp2 Mppe1 Mrap Mrpl11 Mrpl15 Mrps28 Mst1 Mtf1 Mtfr1 Mthfr Mvb12b Mybl2 Myh10 Mylip
Mymk Mymx Mynn N4bp2 Nanog Nanp Natd1 Nckipsd Ncln Ncoa4 Ndst2 Ndufa13 Ndufs5 Neat1 Nfe2l2 Nfxl1 Nhlrc4 Ninl Nisch Noc3l Npc2 Nprl3 Nrap Nsmaf Ntn3
Nucb1 Nudt19 Nup88 Nutf2 Nutf2-ps1 Nxpe2 Nxpe4 Nxt1 Oaf Oas3 Ociad1 Or10aa3 Or10p21 Id3 Or2ab1 Or2w3b Or4d1 Or51ai2 Or51m1 Or51q1 Or52a5 Or5k14 Orai3 Orc2 Ormdl3
Otud5 Pak6 Pank4 Paqr6 Parl Parp1 Parp16 Parvb Pcbp1 Pcdha6 Pcdhb18 Pcdhgb2 Pdcd4 Pdhb Pdia2 Pdia3 Pdk1 Pdxk-ps Pelo Pfkl Pgls Pgs1 Pheta2 Phykpl Pigl
Pigq Pirt Pithd1 Pitpnc1 Pitrm1 Pkd1l3 Pkd2l2 Pkhd1l1 Pklr Plagl2 Plekha4 Plekha6 Plekhj1 Plekho2 Plekhs1 Pln Plpp5 Plvap Pmf1 Pno1 Pnpo Pofut1 Polr3k Pou6f1 Ppa1
Ppan Ppm1l Ppp1r13b Ppp1r15a Ppp1r15b Ppp1r37 Ppp2r1b Ppp2r5b Ppp3cb Prcc Prdx2 Prdx3 Prdx6 Prkab1 Prokr1 Psg16 Pskh1 Psme3 Psmf1 Ptdss2 Ptger4 Ptma Ptpa Pum1 Pycr2
R3hdm4 Rab30 Rab35 Rab3il1 Rab4a Rab5c Rabgap1l Rabgef1 Rac2 Rad23a Rbck1 Rbm39 Rchy1 Redrum Reep6 Ren1 Ren2 Resf1 Rfx1 Rgs20 Rhag Rhd Rmc1 Rmdn3 Rmrp
Rnase6 Rnaseh2a Rnasel Rnf123 Rnf139 Rnf167 Rnf40 Rnpc3 Rogdi Rom1 Rpain Rpia Rpl39 Rplp0 Rpp25 Rps26 Rpusd4 S1pr4 Sack1g Samd14 Sbno2 Scamp4 Scarb1 Scrt1 Sde2
Sec14l1 Sec61g Senp2 Septin1 Septin8 Serinc3 Spic Wbp4 Sf3a2 Sf3a3 Sap130 Sftpb Sgf29 Sh3tc2 Sh3yl1 Shb Shld1 Sin3a Sipa1 Sir2l1 Siva1 Slc16a10 Slc16a13 Slc1a5 Slc22a4
Slc24a1 Slc25a11 Slc25a21 Slc25a38 Slc25a51 Slc29a1 Slc2a4 Slc30a10 Slc30a9 Slc35b1 Slc35e2 Slc38a5 Slc39a3 Slc40a1 Slc43a3 Slc45a1 Slc48a1 Slc4a1 Slc52a3 Slc66a2 Slc68a2 Slc6a9 Slc9a1 Slfn14 Slx4
Smad3 Smap1 Smap2 Smg5 Smim1 Smim13 Smim3 Smim5 Smox Smpd1 Snca Snhg10 Snora69 Snrnp40 Snrpd3 Snx22 Snx32 Sowaha Spaca9 Sphk1 Spn-ps Sppl2b Spta1 Sptb Sptbn4
Spty2d1 Srd5a3 Add1 Srrm1 Srsf5 Ssx2ip St3gal2 St3gal5 Stmp1 Stom Stx11 Stx2 Sult5a1 Sun5 Syne3 Tab1 Taf1c Tal1 Taldo1 Tango2 Tatdn2 Tbc1d15 Tbc1d24 Tbl3 Tbxas1
Tcp11l2 Tead3 Tfr2 Tfrc Thada Thap4 Thap6 Thtpa Tifa Tlcd4 Tlcd5 Tlk1 Tlnrd1 Tmc6 Tmc8 Tmcc2 Tmed1 Tmem120b Tmem131l Tmem135 Tmem14c Tmem150a Tmem179b Tmem190 Tmem223
Tmem234 Tmem258 Tmem270 Tmem62 Tmem86b Tmod1 Tmod3 Tmx1 Tnfaip2 Tnfrsf14 Tnfrsf21 Tnk2os Tnnc1 Tpcn1 Tprg1l Traf5 Trappc13 Trappc9 Treml2 Trhr2 Trim10 Trim12c Trim15 Trim23 Trim56
Trim58 Trim8 Trp53i13 Trpm8 Tspan32 Tspan8 Tspo2 Tssk6 Ttc39a Ttll12 Tubb3 Tubb4b Txn2 Txndc11 Txnrd2 Uba7 Ubap1l Ubc Ube2f Ube2l6 Ube2o Ube2r2 Uba52 Ublcp1 Ubxn2b
Unc119 Upf1 Urod Usp14 Usp15 Usp18 Usp33 Utp6 Vamp2 Vamp8 Blm Vsir Vwa8 Wdr55 Wdtc1 Wfikkn1 Wipf1 Wipi1 Wnk4 Wnt8a Wwp2 Xrcc2 Ybx3 Ylpm1 Ypel4
Zbtb12 Zbtb46 Zc3h4 Zcchc17 Zfp983 Zfpm1 Zfyve27 Zrsr2-ps1 Zswim9
